NDUFA5 (Homo sapiens): relations recorded in MSigDB transcription factor motif sets

NDUFA5 has its expression controlled by ESR1; ESRRA; FOXF2; FOXO1; NRF1; SP1.